TMEM132E-DT (Homo sapiens): relations recorded in curated interaction databases

TMEM132E-DT interacts with CCT3 (BioGRID) [PMID 26186194]; FAT3 (BioGRID) [PMID 26186194]; JOSD2 (BioGRID) [PMID 33961781]; PMPCA (BioGRID) [PMID 26186194]; TXNDC9 (IntAct/BioGRID) [PMID 26186194, 28514442, 33961781].